mitochondrial crista
Bos taurus, Gene Ontology annotations

Any of the inward folds of the mitochondrial inner membrane. Their number, extent, and shape differ in mitochondria from different tissues and organisms. They appear to be devices for increasing the surface area of the mitochondrial inner membrane, where the enzymes of electron transport and oxidative phosphorylation are found. Their shape can vary with the respiratory state of the mitochondria.

Identifier: GO:0030061
Synonyms: mitochondrial cristae
Parent terms: is a cellular anatomical structure; part of mitochondrial inner membrane
Aspect: cellular component
Evidence codes: IBA biological aspect of ancestor; IDA direct assay; IEA electronic annotation

Genes annotated directly (2):
- ANXA6 (annexin A6): located in, IDA PMID:7875306
- COX6B2 (cytochrome c oxidase subunit 6B2): is active in, IBA | located in, IEA
